# ZNF830 (zinc finger protein 830)

Organism: Homo sapiens
Source: ChEA3 tissue library, breast
Content: genes co-expressed with the factor in samples of this tissue

Co-expressed genes (300):
EID2, CWC27, GRPEL1, EMG1, HNRNPDL, ELAC1, HPF1, CNTD1, BCCIP, SMNDC1, DYNLT2, ABHD13, ABRAXAS2, XPA, CTC-487M23.8, PGRMC2, TMCO1, MRPL44, IK, CCDC59, ZNF222, MFAP1, PET117, ZMAT2, RBM34,
MRPS18B, EIF5A2P1, TRMT10C, UQCC6, DROSHA, IER3IP1, PCGF1, MTREX, MAGOH, DUT, PET100, RP5-884M20.4, PPIAP30, ITGB1BP1, SPRTN, RP11-76H14.2, MRPL16, TIPRL, NOAZFP, PFDN2, CTB-179I1.1, MRFAP1, RP11-423E7.1, TYW1B, ATG101,
SPDL1, RP11-321A17.3, THG1L, HMGN1P38, AP000889.1, AD000671.6, RPF2, TIMM13, TMEM88, TIMM17A, RP11-54I5.1, CCDC43, RAB40B, IGKV1D-43, ACY3, ORMDL2, MED19, RPL7AP2, INTS4P2, SPCS2, CREB3, AK6, FCF1P2, CTD-2182N23.1, ARL14EP,
ZRANB1, MRPL1, OR2Z1, ARL2-SNX15, B3GNT4, CISD3, MPHOSPH6, KRR1, PRELID3BP7, SHMT2, CH17-260O16.1, TIMM10, FYRD1, DNAJC25, GYS1, CSTF3, PRPF38B, ACTR8, LSM6, DSN1, DUSP12, PPP2R3C, KDM4D, SNHG28, RP1,
SSBP1, DDX50, CHMP4B, OR5P1P, NIP7, SRSF10, MRPL32, SMARCE1, BRIX1, SARNP, EBNA1BP2, HNRNPA1P24, MRPS14, TMEM191C, ENY2, LY6K, CMTM8, OCIAD1, PPP1R8, RPF1, AMACR, RP11-390P2.2, C1orf52, ZCRB1, OR5BT1P,
TMEM11, FUNDC1, PIP4P1, SNRPD3, LAX1, RP11-430A19.2, GPATCH4, FAM76B, HNRNPA1P64, PRPF18, TMEM223, RBM8A, MIS18A, RAB5CP2, TYW3, ZNF232, ASNSD1, RBM22, RP3-340B19.2, NGDN, UTP15, NDUFS4, SAP30, RP11-529J17.3, RP11-183G22.1,
SS18L2, HNRNPA1P44, POLR2L, RP11-395L14.17, CNIH4, CLP1, AIMP1, UBE2N, ZNF18, MSL3, DKC1, CACYBP, SSB, CCNH, UNC50, TEX30, RP11-542C16.2, SRSF7, AL592183.1, RANBP6, ZNF181, EIF3J, TRMT1L, AC022182.2, RP11-356M20.2,
RP4-612C19.2, RAB41, OSTC, METTL23, TTC4, SRP14, RPUSD2, RP11-478C6.6, EIF2S2, HMGN5, COX20, MED4, RIOK1, RP3-412A9.12, MRPS22, MORF4L1, HINT1, DCUN1D5, ANAPC11, PSMC3IP, THAP1, CHCHD7, DNAJC8, C1D, ANKRD37,
ADSS2, CFDP1, MED7, PSMC6, EBAG9P1, AFG2B, SNRPE, ABT1, CETN3, RDH14, TATDN2P2, FRG1DP, ABHD10, MRPS7, CMC1, EXOSC9, TARDBP, MED31, TFAM, SNRPF, MGMT, TCEA1P4, HCG4B, YAE1, TSSK6,
SNRPB2, RPS15AP17, MRPL50, ELP6, UQCRB, ZC3H15, ARV1, TRMT112, ARL6IP1P2, CCNI2, RPL23, NDUFA2, RWDD4, ZC3H11B, GS1-383H3.6, PSMA2, GEMIN8, RLIG1, SMIM10L2B, SMURF2P1, NCBP2, MED30, SIRAL1, PIGW, KLHL20,
MRPL45, HNRNPA0, RP5-1107A17.2, CFAP298, OSGEPL1, DCTN6, RAE1, UTP6, FXR1, SEC11C, OXSM, RP11-813P10.2, TBCE, NDUFB8, GAR1, SHQ1, RPL26L1, PDE6D, THAP9, HCCS, MRPS9, COMMD6, BUD13, NDUFAF2, EEF1AKMT2,
YRDC, EPC2, PFDN1, VPS29, RP11-641D5.1, NSL1, STOML2, FAM114A2, FOXH1, ZCCHC10, OBI1, RWDD1, UQCC3, TMED6, POMP, TRA2B, PARP1, TXNDC17, HMGN1P24, ERO1B, ME2, EME1, MRPL18, HMGB2, UCHL5
